Organism: Homo sapiens
Source: DisGeNET, all sources
Class: Congenital Abnormality

Score 0.3 or more (2):
- ATOH7 (atonal bHLH transcription factor 7)
- FZD4 (frizzled class receptor 4)

Score 0.1 to 0.3 (4):
- NDP (norrin cystine knot growth factor NDP)
- PAX6 (paired box 6)
- BCOR (BCL6 corepressor)
- CRPPA (CDP-L-ribitol pyrophosphorylase A)

Score below 0.1, mostly text-mined (27):
ACTB, PARP1, CCND3, CDK6, CDKN2A, COL4A1, COL11A2, CRYBA1, EGFR, GAPDH, GFAP, HIF1A, KDR, MKI67, PCNA, PPARD, TGFB2, CITED2, TSPAN12, SETD2, RMDN1, RMDN3, SYBU, COL18A1, CADPS2,
FOXQ1, RMDN2

Disease: Persistent Hyperplastic Primary Vitreous
UMLS: C0266568
